response to decreased oxygen levels
Macaca mulatta, Gene Ontology annotations

Any process that results in a change in state or activity of a cell or an organism (in terms of movement, secretion, enzyme production, gene expression, etc.) as a result of a stimulus reflecting a decline in the level of oxygen.

Identifier: GO:0036293
Synonyms: response to lowered oxygen levels
Parent terms: is a response to oxygen levels
Child terms with annotated genes: response to hypoxia (111); cellular response to decreased oxygen levels (58); response to oxygen-glucose deprivation (1)
Aspect: biological process
Evidence codes: IEA electronic annotation

Genes annotated directly (1):
- NPPC (natriuretic peptide C): involved in, IEA

Further genes annotated to more specific terms (111):
- A0A5F7ZAL9
- ACAA2 (acetyl-CoA acyltransferase 2)
- ADA (adenosine deaminase)
- ADAM17 (ADAM metallopeptidase domain 17)
- ADAM8 (ADAM metallopeptidase domain 8)
- ADO (2-aminoethanethiol dioxygenase)
- AJUBA (ajuba LIM protein)
- ALAS2 (5'-aminolevulinate synthase 2)
- ALKBH5 (alkB homolog 5, RNA demethylase)
- ANG (angiogenin)
- ANGPT4 (angiopoietin 4)
- ARNT (aryl hydrocarbon receptor nuclear translocator)
- ARNT2 (aryl hydrocarbon receptor nuclear translocator 2)
- ASCL2 (achaete-scute family bHLH transcription factor 2)
- ATF2 (activating transcription factor 2)
- BAD (BCL2 associated agonist of cell death)
- CA3 (carbonic anhydrase 3)
- CBFA2T3 (CBFA2/RUNX1 partner transcriptional co-repressor 3)
- CCND2 (cyclin D2)
- CHRNA7 (cholinergic receptor nicotinic alpha 7 subunit)
- CHRNB2 (cholinergic receptor nicotinic beta 2 subunit)
- CIAO3 (cytosolic iron-sulfur assembly component 3)
- CITED2 (Cbp/p300 interacting transactivator with Glu/Asp rich carboxy-terminal domain 2)
- CLDN3 (claudin 3)
- COXFA4L2 (cytochrome c oxidase hypoxia associated subunit FA4L2)
- CPEB2 (cytoplasmic polyadenylation element binding protein 2)
- CXCR4 (C-X-C motif chemokine receptor 4)
- DDIT4 (DNA damage inducible transcript 4)
- DPP4 (dipeptidyl peptidase 4)
- EGLN1 (egl-9 family hypoxia inducible factor 1)
- EGLN2 (egl-9 family hypoxia inducible factor 2)
- EGLN3 (egl-9 family hypoxia inducible factor 3)
- EGR1 (early growth response 1)
- EP300 (E1A binding protein p300)
- EPAS1 (endothelial PAS domain protein 1)
- FABP1 (fatty acid binding protein 1)
- FAM162A (family with sequence similarity 162 member A)
- FMN2 (formin 2)
- GATA6 (GATA binding protein 6)
- HIF1A (hypoxia inducible factor 1 subunit alpha)
- HIF3A (hypoxia inducible factor 3 subunit alpha)
- HMOX2 (heme oxygenase 2)
- HP1BP3 (heterochromatin protein 1 binding protein 3)
- HSP90B1 (heat shock protein 90 beta family member 1)
- HYOU1 (hypoxia up-regulated 1)
- ITPR1 (inositol 1,4,5-trisphosphate receptor type 1)
- ITPR2 (inositol 1,4,5-trisphosphate receptor type 2)
- KCNMA1 (potassium calcium-activated channel subfamily M alpha 1)
- LIMD1 (LIM domain containing 1)
- LMNA (lamin A/C)
- LONP1 (lon peptidase 1, mitochondrial)
- LOXL2 (lysyl oxidase like 2)
- MDM2 (MDM2 proto-oncogene)
- MDM4 (MDM4 regulator of p53)
- MMP2 (matrix metallopeptidase 2)
- MT3 (metallothionein 3)
- MTOR (mechanistic target of rapamycin kinase)
- MYC (MYC proto-oncogene, bHLH transcription factor)
- MYOCD (myocardin)
- NDRG1 (N-myc downstream regulated 1)
- NFE2L2 (NFE2 like bZIP transcription factor 2)
- NGB (neuroglobin)
- NKX3-1 (NK3 homeobox 1)
- NOP53 (NOP53 ribosome biogenesis factor)
- NOS1 (nitric oxide synthase 1)
- NOTCH1 (notch receptor 1)
- NPEPPS (aminopeptidase puromycin sensitive)
- P4HB (prolyl 4-hydroxylase subunit beta)
- PDK1 (pyruvate dehydrogenase kinase 1)
- PDK3 (pyruvate dehydrogenase kinase 3)
- PGF (placental growth factor)
- PGK1 (phosphoglycerate kinase 1)
- PIN1 (peptidylprolyl cis/trans isomerase, NIMA-interacting 1)
- PINK1 (PTEN induced kinase 1)
- PLEKHN1 (pleckstrin homology domain containing N1)
- PLOD1 (procollagen-lysine,2-oxoglutarate 5-dioxygenase 1)
- PLOD2 (procollagen-lysine,2-oxoglutarate 5-dioxygenase 2)
- PML (PML nuclear body scaffold)
- PTGIS (prostaglandin I2 synthase)
- PTGS2 (prostaglandin-endoperoxide synthase 2)
- REST (RE1 silencing transcription factor)
- RGCC (regulator of cell cycle)
- RORA (RAR related orphan receptor A)
- RYR1 (ryanodine receptor 1)
- RYR2 (ryanodine receptor 2)
- SFRP1 (secreted frizzled related protein 1)
- SIRT1 (sirtuin 1)
- SIRT2 (sirtuin 2)
- SLC8A3 (solute carrier family 8 member A3)
- SMAD3 (SMAD family member 3)
- SMAD4 (SMAD family member 4)
- SRF (serum response factor)
- SUV39H1 (SUV39H1 histone lysine methyltransferase)
- SUV39H2 (SUV39H2 histone lysine methyltransferase)
- TBL2 (transducin beta like 2)
- TERT (telomerase reverse transcriptase)
- TGFB1 (transforming growth factor beta 1)
- TGFB2 (transforming growth factor beta 2)
- TGFB3 (transforming growth factor beta 3)
- TH (tyrosine hydroxylase)
- TM9SF4 (transmembrane 9 superfamily member 4)
- TP53 (tumor protein p53)
- UBQLN1 (ubiquilin 1)
- UCP2 (uncoupling protein 2)
- USF1 (upstream transcription factor 1)
- VEGFA (vascular endothelial growth factor A)
- VEGFB (vascular endothelial growth factor B)
- VEGFC (vascular endothelial growth factor C)
- VEGFD (vascular endothelial growth factor D)
- WTIP (WT1 interacting protein)
- ZFP36L1 (ZFP36 ring finger protein like 1)
